Organism: Homo sapiens
Source: Enrichr library Rummagene kinases
Set type: gene sets mined from supplementary tables of open-access papers
Resource: https://rummagene.com/

Genes (50):
- ALK (ALK receptor tyrosine kinase)
- AR (androgen receptor)
- ARAF (A-Raf proto-oncogene, serine/threonine kinase)
- ARID1A (AT-rich interaction domain 1A)
- ATM (ATM serine/threonine kinase)
- BRAF (B-Raf proto-oncogene, serine/threonine kinase)
- BRCA1 (BRCA1 DNA repair associated)
- BRCA2 (BRCA2 DNA repair associated)
- CCNE1 (cyclin E1)
- CDH1 (cadherin 1)
- CDK12 (cyclin dependent kinase 12)
- CHEK2 (checkpoint kinase 2)
- CTNNB1 (catenin beta 1)
- DDR2 (discoidin domain receptor tyrosine kinase 2)
- EGFR (epidermal growth factor receptor)
- ERBB2 (erb-b2 receptor tyrosine kinase 2)
- EZH2 (enhancer of zeste 2 polycomb repressive complex 2 subunit)
- FANCA (FA complementation group A)
- FGFR1 (fibroblast growth factor receptor 1)
- FGFR3 (fibroblast growth factor receptor 3)
- GNAS (GNAS complex locus)
- HNF1A (HNF1 homeobox A)
- IDH1 (isocitrate dehydrogenase (NADP(+)) 1)
- IDH2 (isocitrate dehydrogenase (NADP(+)) 2)
- JAK2 (Janus kinase 2)
- JAK3 (Janus kinase 3)
- KIT (KIT proto-oncogene, receptor tyrosine kinase)
- KRAS (KRas proto-oncogene, GTPase)
- MAPK3 (mitogen-activated protein kinase 3)
- MET (MET proto-oncogene, receptor tyrosine kinase)
- MLH1 (mutL homolog 1)
- MTOR (mechanistic target of rapamycin kinase)
- NF1 (neurofibromin 1)
- NFE2L2 (NFE2 like bZIP transcription factor 2)
- NOTCH1 (notch receptor 1)
- NRAS (NRAS proto-oncogene, GTPase)
- NTRK2 (neurotrophic receptor tyrosine kinase 2)
- NTRK3 (neurotrophic receptor tyrosine kinase 3)
- PDGFRA (platelet derived growth factor receptor alpha)
- PIK3CA (phosphatidylinositol-4,5-bisphosphate 3-kinase catalytic subunit alpha)
- RAF1 (Raf-1 proto-oncogene, serine/threonine kinase)
- RB1 (RB transcriptional corepressor 1)
- RHOA (ras homolog family member A)
- RIT1 (Ras like without CAAX 1)
- ROS1 (ROS proto-oncogene 1, receptor tyrosine kinase)
- SMAD4 (SMAD family member 4)
- SMO (smoothened, frizzled class receptor)
- STK11 (serine/threonine kinase 11)
- TERT (telomerase reverse transcriptase)
- TP53 (tumor protein p53)

Gene set: PMC9719461-41467 2022 35144 MOESM3 ESM.xlsx-Sup Figure 3-FGFR2 FGFR2
Study: PMC9719461
